Organism: Sus scrofa
Source: Gene Ontology annotations
Aspect: molecular function
Evidence codes: IBA biological aspect of ancestor; IEA electronic annotation

Genes annotated directly (1):
- GLRB (glycine receptor beta): enables, IEA

Genes annotated directly: contributes to, IBA | enables, IEA (4):
- GLRA1 (glycine receptor alpha 1)
- GLRA3 (glycine receptor alpha 3)
- LOC100525376 (glycine receptor subunit alpha-4)
- GLRA2 (glycine receptor alpha 2)

GO term: extracellularly glycine-gated chloride channel activity
Enables the transmembrane transfer of a chloride ion by a channel that opens when glycine is bound by the channel complex or one of its constituent parts on the extracellular side of the plasma membrane.
Identifier: GO:0016934
Synonyms: extracellular-glycine-gated chloride channel activity
Parent terms: is a inhibitory extracellular ligand-gated monoatomic ion channel activity; is a chloride channel activity; is a extracellularly glycine-gated ion channel activity; is a ligand-gated monoatomic anion channel activity
